resistance to chemicals: decreased (sulfanilamide)
Saccharomyces cerevisiae S288C, Saccharomyces Genome Database phenotype annotations

Parent terms: is a resistance to chemicals: decreased

Genes whose perturbation gives this phenotype (180):
- BNA6: null, heterozygous diploid, systematic mutation set PMID:14718172
- AAT1: null, heterozygous diploid, systematic mutation set PMID:14718172
- YGR190C: null, heterozygous diploid, systematic mutation set PMID:14718172
- THI2 (Thi2p): null, heterozygous diploid, systematic mutation set PMID:14718172
- MLC2: null, heterozygous diploid, systematic mutation set PMID:14718172
- LTV1: null, heterozygous diploid, systematic mutation set PMID:14718172
- SWR1: null, heterozygous diploid, systematic mutation set PMID:14718172
- FOL1: reduction of function, classical genetics, zone of inhibition around a drug-soaked disk is larger than that of wild type PMID:18622397
- ANP1: null, systematic mutation set, SMM liquid medium PMID:17873082
- UPA1: null, heterozygous diploid, systematic mutation set PMID:14718172
- VRP1: null, systematic mutation set, SMM liquid medium PMID:17873082
- ALY1 (Aly1p): null, heterozygous diploid, systematic mutation set PMID:14718172
- PHO23: null, systematic mutation set, SMM liquid medium PMID:17873082
- PPZ1: null, heterozygous diploid, systematic mutation set PMID:14718172
- BCY1 (cAMP-dependent protein kinase regulatory subunit BCY1): null, systematic mutation set, SMM liquid medium PMID:17873082
- GSH1: null, systematic mutation set, SMM liquid medium PMID:17873082
- HPR1: null, systematic mutation set, SMM liquid medium PMID:17873082
- LST8: null, heterozygous diploid, systematic mutation set, SMM liquid medium PMID:17873082
- MNN9: null, systematic mutation set, SMM liquid medium PMID:17873082
- TPS2: null, systematic mutation set, SMM liquid medium PMID:17873082
- URE2: null, systematic mutation set, SMM liquid medium PMID:17873082
- FYV6: null, systematic mutation set, SMM liquid medium PMID:17873082
- VPS16: null, systematic mutation set, SMM liquid medium PMID:17873082
- RAD52: null, systematic mutation set, SMM liquid medium PMID:17873082
- RXT2: null, systematic mutation set, SMM liquid medium PMID:17873082
- ERG28: null, systematic mutation set, SMM liquid medium PMID:17873082
- SDS24: null, heterozygous diploid, systematic mutation set PMID:14718172
- YNL338W: null, heterozygous diploid, systematic mutation set PMID:14718172
- SEC12: null, heterozygous diploid, systematic mutation set, SMM liquid medium PMID:17873082
- GIS1: null, heterozygous diploid, systematic mutation set PMID:14718172
- VPS45: null, systematic mutation set, SMM liquid medium PMID:17873082
- VPS54: null, systematic mutation set, SMM liquid medium PMID:17873082
- SNF4 (AMP-activated serine/threonine-protein kinase regulatory subunit SNF4): null, systematic mutation set, SMM liquid medium PMID:17873082
- GUK1: null, heterozygous diploid, systematic mutation set, SMM liquid medium PMID:17873082
- VPS34: null, systematic mutation set, SMM liquid medium PMID:17873082
- DEP1: null, systematic mutation set, SMM liquid medium PMID:17873082
- MET6: null, systematic mutation set, SMM liquid medium PMID:17873082
- CTF4: null, heterozygous diploid, systematic mutation set PMID:14718172
- THO2: null, systematic mutation set, SMM liquid medium PMID:17873082
- MNT3: null, heterozygous diploid, systematic mutation set PMID:14718172
- LST7: null, heterozygous diploid, systematic mutation set PMID:14718172
- EDC2: null, heterozygous diploid, systematic mutation set PMID:14718172
- RRG1: null, heterozygous diploid, systematic mutation set PMID:14718172
- MVD1: null, heterozygous diploid, systematic mutation set, SMM liquid medium PMID:17873082
- POL32: null, systematic mutation set, SMM liquid medium PMID:17873082
- FRT1: null, heterozygous diploid, systematic mutation set PMID:14718172
- SNF2 (SWI/SNF catalytic subunit SNF2): null, systematic mutation set, SMM liquid medium PMID:17873082
- XRN1: null, systematic mutation set, SMM liquid medium PMID:17873082
- BZZ1: null, heterozygous diploid, systematic mutation set PMID:14718172
- ATP2 (F1F0 ATP synthase subunit beta): null, systematic mutation set, SMM liquid medium PMID:17873082
- RSC6: null, heterozygous diploid, systematic mutation set, SMM liquid medium PMID:17873082
- ABZ2: null, systematic mutation set, SMM liquid medium PMID:17873082
- VMA21: null, systematic mutation set, SMM liquid medium PMID:17873082
- FAB1: null, systematic mutation set, SMM liquid medium PMID:17873082
- RFX1: null, heterozygous diploid, systematic mutation set PMID:14718172
- RTG1: null, systematic mutation set, SMM liquid medium PMID:17873082
- SHP1: null, systematic mutation set, SMM liquid medium PMID:17873082
- NOP12: null, heterozygous diploid, systematic mutation set PMID:14718172
- OPI9: null, heterozygous diploid, systematic mutation set PMID:14718172
- LGE1: null, heterozygous diploid, systematic mutation set PMID:14718172
- BOS1: null, heterozygous diploid, systematic mutation set PMID:14718172
- SGA1: null, systematic mutation set, SMM liquid medium PMID:17873082
- TSA1: null, systematic mutation set, SMM liquid medium PMID:17873082
- CAK1: null, heterozygous diploid, systematic mutation set, SMM liquid medium PMID:17873082
- GCN5: null, systematic mutation set, SMM liquid medium PMID:17873082
- REI1: null, heterozygous diploid, systematic mutation set PMID:14718172
- WHI3: null, heterozygous diploid, systematic mutation set PMID:14718172
- MET12: null, heterozygous diploid, systematic mutation set PMID:14718172
- ZRT2: null, heterozygous diploid, systematic mutation set PMID:14718172
- ERG6: null, systematic mutation set, SMM liquid medium PMID:17873082
- UME6: null, systematic mutation set, SMM liquid medium PMID:17873082
- RFC2: null, heterozygous diploid, systematic mutation set, SMM liquid medium PMID:17873082
- OLE1: null, heterozygous diploid, systematic mutation set PMID:14718172
- VMA4: null, systematic mutation set, SMM liquid medium PMID:17873082
- VMA11: null, systematic mutation set, SMM liquid medium PMID:17873082
- RPB4: null, systematic mutation set, SMM liquid medium PMID:17873082
- STH1: null, heterozygous diploid, systematic mutation set, SMM liquid medium PMID:17873082
- UBC1: null, heterozygous diploid, systematic mutation set PMID:14718172
- CKB1: null, systematic mutation set, SMM liquid medium PMID:17873082
- CCR4: null, systematic mutation set, SMM liquid medium PMID:17873082
- VMA13: null, systematic mutation set, SMM liquid medium PMID:17873082
- NSG2: null, heterozygous diploid, systematic mutation set, SMM liquid medium PMID:17873082
- ARG82: null, systematic mutation set, SMM liquid medium PMID:17873082
- UIP5: null, heterozygous diploid, systematic mutation set PMID:14718172
- HRT1: null, heterozygous diploid, systematic mutation set, SMM liquid medium PMID:17873082
- THP1: null, systematic mutation set, SMM liquid medium PMID:17873082
- VMA16 (H(+)-transporting V0 sector ATPase subunit c''): null, systematic mutation set, SMM liquid medium PMID:17873082
- OCH1: null, systematic mutation set, SMM liquid medium PMID:17873082
- OPI1: null, systematic mutation set, SMM liquid medium PMID:17873082
- PEP3: null, systematic mutation set, SMM liquid medium PMID:17873082
- PEP5: null, systematic mutation set, SMM liquid medium PMID:17873082
- YOR342C: null, heterozygous diploid, systematic mutation set PMID:14718172
- SGF29: null, systematic mutation set, SMM liquid medium PMID:17873082
- CIS3: null, heterozygous diploid, systematic mutation set PMID:14718172
- FUR4: null, systematic mutation set, SMM liquid medium PMID:17873082
- BOP2: null, heterozygous diploid, systematic mutation set PMID:14718172
- CHC1: null, systematic mutation set, SMM liquid medium PMID:17873082
- VMA10: null, systematic mutation set, SMM liquid medium PMID:17873082
- RGP1: null, systematic mutation set, SMM liquid medium PMID:17873082
- IRR1: null, heterozygous diploid, systematic mutation set, SMM liquid medium PMID:17873082
- PEX31: null, heterozygous diploid, systematic mutation set PMID:14718172
- ARP5: null, systematic mutation set, SMM liquid medium PMID:17873082
- RVS161: null, heterozygous diploid, systematic mutation set PMID:14718172
- SWD1: null, systematic mutation set, SMM liquid medium PMID:17873082
- DNF2: null, heterozygous diploid, systematic mutation set PMID:14718172
- UTP20 (Utp20p): null, heterozygous diploid, systematic mutation set PMID:14718172
- VMA22: null, systematic mutation set, SMM liquid medium PMID:17873082
- INO80: null, heterozygous diploid, systematic mutation set, SMM liquid medium PMID:17873082
- ARO1: null, systematic mutation set, SMM liquid medium PMID:17873082
- FOL3: reduction of function, classical genetics, zone of inhibition around a drug-soaked disk is larger than that of wild type PMID:18622397
- IRC25: null, heterozygous diploid, systematic mutation set PMID:14718172
- FUS2: null, heterozygous diploid, systematic mutation set PMID:14718172
- SAP30: null, systematic mutation set, SMM liquid medium PMID:17873082
- HEM14: null, systematic mutation set, SMM liquid medium PMID:17873082
- SLA2: null, systematic mutation set, SMM liquid medium PMID:17873082
- FOL2: null, heterozygous diploid, systematic mutation set PMID:14718172; null, heterozygous diploid, systematic mutation set, SMM liquid medium PMID:17873082
- RTT109: null, systematic mutation set, SMM liquid medium PMID:17873082
- ECL1: null, heterozygous diploid, systematic mutation set PMID:14718172
- VMA1: null, systematic mutation set, SMM liquid medium PMID:17873082
- ARO4: null, heterozygous diploid, systematic mutation set PMID:14718172
- PHO2: null, systematic mutation set, SMM liquid medium PMID:17873082
- VPH2 (Vph2p): null, systematic mutation set, SMM liquid medium PMID:17873082
- GRR1 (SCF ubiquitin ligase complex subunit GRR1): null, systematic mutation set, SMM liquid medium PMID:17873082
- POL3: null, heterozygous diploid, systematic mutation set, SMM liquid medium PMID:17873082
- YBL073W: null, heterozygous diploid, systematic mutation set PMID:14718172
- MAS1 (mitochondrial processing peptidase): null, heterozygous diploid, systematic mutation set PMID:14718172
- KRE2: null, systematic mutation set, SMM liquid medium PMID:17873082
- IAT4: null, heterozygous diploid, systematic mutation set PMID:14718172
- CDC8: null, heterozygous diploid, systematic mutation set, SMM liquid medium PMID:17873082
- CKB2: null, systematic mutation set, SMM liquid medium PMID:17873082
- RER1: null, heterozygous diploid, systematic mutation set PMID:14718172
- YRB1: null, heterozygous diploid, systematic mutation set, SMM liquid medium PMID:17873082
- ADK1: null, systematic mutation set, SMM liquid medium PMID:17873082
- MDR1: null, heterozygous diploid, systematic mutation set PMID:14718172
- VMA7 (H(+)-transporting V1 sector ATPase subunit F): null, systematic mutation set, SMM liquid medium PMID:17873082
- YLR252W: null, heterozygous diploid, systematic mutation set PMID:14718172
- NPR2: null, heterozygous diploid, systematic mutation set PMID:14718172
- PHO4: null, heterozygous diploid, systematic mutation set PMID:14718172
- ERG2: null, heterozygous diploid, systematic mutation set PMID:14718172
- SIT1: null, heterozygous diploid, systematic mutation set PMID:14718172
- RIB3: null, heterozygous diploid, systematic mutation set, SMM liquid medium PMID:17873082
- SPT3: null, systematic mutation set, SMM liquid medium PMID:17873082
- MCD1: null, heterozygous diploid, systematic mutation set, SMM liquid medium PMID:17873082
- ARP8: null, systematic mutation set, SMM liquid medium PMID:17873082
- SPC72 (gamma-tubulin complex subunit SPC72): null, systematic mutation set, SMM liquid medium PMID:17873082
- TDA11: null, heterozygous diploid, systematic mutation set PMID:14718172
- GPI1: null, heterozygous diploid, systematic mutation set, SMM liquid medium PMID:17873082
- FAS1: null, heterozygous diploid, systematic mutation set PMID:14718172
- BRO1: null, systematic mutation set, SMM liquid medium PMID:17873082
- ERG4: null, systematic mutation set, SMM liquid medium PMID:17873082
- RRM3: null, systematic mutation set, SMM liquid medium PMID:17873082
- NOT5: null, systematic mutation set, SMM liquid medium PMID:17873082
- SUB1: null, systematic mutation set, SMM liquid medium PMID:17873082
- MET30 (ubiquitin-binding SDF ubiquitin ligase complex subunit MET30): null, heterozygous diploid, systematic mutation set, SMM liquid medium PMID:17873082
- AAC3 (ADP/ATP carrier protein AAC3): null, systematic mutation set, SMM liquid medium PMID:17873082
- ERG12: null, heterozygous diploid, systematic mutation set PMID:14718172
- ATP1: null, systematic mutation set, SMM liquid medium PMID:17873082
- TUP1: null, systematic mutation set, SMM liquid medium PMID:17873082
- PBP2: null, heterozygous diploid, systematic mutation set PMID:14718172
- RNR2: null, heterozygous diploid, systematic mutation set, SMM liquid medium PMID:17873082
- ADE6: null, systematic mutation set, SMM liquid medium PMID:17873082
- MET18: null, systematic mutation set, SMM liquid medium PMID:17873082
- TRM7: null, systematic mutation set, SMM liquid medium PMID:17873082
- PGA1: null, heterozygous diploid, systematic mutation set PMID:14718172
- VPS52: null, systematic mutation set, SMM liquid medium PMID:17873082
- FCP1: null, heterozygous diploid, systematic mutation set PMID:14718172
- SEG2 (Seg2p): null, heterozygous diploid, systematic mutation set PMID:14718172
- NFG1: null, heterozygous diploid, systematic mutation set PMID:14718172
- PTR3: null, systematic mutation set, SMM liquid medium PMID:17873082
- FSH3: null, heterozygous diploid, systematic mutation set PMID:14718172
- YBR197C: null, heterozygous diploid, systematic mutation set PMID:14718172
- SDH3: null, heterozygous diploid, systematic mutation set PMID:14718172
- VMA8: null, systematic mutation set, SMM liquid medium PMID:17873082
- ABZ1: null, systematic mutation set, SMM liquid medium PMID:17873082
- NGR1: null, heterozygous diploid, systematic mutation set PMID:14718172
- VMA5: null, systematic mutation set, SMM liquid medium PMID:17873082
- MET28: null, systematic mutation set, SMM liquid medium PMID:17873082
- CDC21: null, heterozygous diploid, systematic mutation set PMID:14718172
- POL31: null, heterozygous diploid, systematic mutation set, SMM liquid medium PMID:17873082
- TRP5: null, systematic mutation set, SMM liquid medium PMID:17873082
